spermatogenic failure 99
Xenopus laevis, Alliance of Genome Resources disease annotations

A spermatogenic failure characterized by male infertility due to asthenoteratozoospermia with severely reduced sperm progressive motility, sperm with a thin midpiece, absence of the annulus, and disorganization of the mitochondrial sheath that has material basis in homozygous mutation in the SEPTIN4 gene (603696) on chromosome 17q22.

Identifier: DOID:0070728
Synonyms: SPGF99
Parent terms: is a autosomal recessive disease; is a spermatogenic failure
Evidence codes: IEA electronic annotation

Associated genes (1):
- septin4.L (septin 4 L homeolog): implicated via orthology, IEA based on SEPTIN4 (Hsa)
